Organism: Candida albicans SC5314
Source: Candida Genome Database phenotype annotations

Genes whose perturbation gives this phenotype (3):
- AGE3 (Age3p): null, homozygous diploid, classical genetics, solid Spider medium, filaments are short and colonies are easily washed off the plate PMID:20700541
- INP52: null, homozygous diploid, classical genetics PMID:38776129
- PDE2 (3',5'-cyclic-nucleotide phosphodiesterase): null, homozygous diploid, classical genetics, solid YPD and YNB media PMID:14617167

Phenotype: invasive growth: abnormal
Penetration of cells into a solid substrate during filamentous growth.
